otolith development
Danio rerio, ZFIN single-gene phenotypes, by affected structure or process

The process whose specific outcome is the progression of the otolith over time, from its formation to the mature structure.

Identifier: GO:0048840
Parent terms: is a animal gross anatomical part developmental process; part of inner ear development
Child terms with annotated genes: otolith morphogenesis (18); otolith mineralization (1)
Aspect: biological process

Genes whose perturbation gives this phenotype (10):
- cc2d1a (coiled-coil and C2 domain containing 1A): (disrupted) WT + TALEN1-cc2d1a ZDB-PUB-201120-142
- chd7 (chromodomain helicase DNA binding protein 7): (process quality) WT + MO2-chd7 ZDB-PUB-141205-4
- clic5b (CLIC family member 5b): (process quality) li1Tg + MO1-clic5b ZDB-PUB-231018-54; (process quality) li1Tg + MO2-clic5b ZDB-PUB-231018-54
- dzip1l (DAZ interacting zinc finger protein 1 like): (process quality) dzip1l<sq37/sq37> ZDB-PUB-170523-4; (process quality) li1Tg + MO3-dzip1l ZDB-PUB-170523-4; (process quality) li1Tg + MO2-dzip1l ZDB-PUB-170523-4; 1 more
- mib1 (MIB E3 ubiquitin protein ligase 1): (arrested) mib1<ta52b/ta52b> ZDB-PUB-990105-2
- mir194a (microRNA 194a): (process quality) AB + MO1-mir194a ZDB-PUB-180324-11
- pcsk7 (proprotein convertase subtilisin/kexin type 7): (disrupted) AB + MO1-pcsk7 ZDB-PUB-131202-1; (disrupted) AB + MO1-pcsk7 + MO2-pcsk7 ZDB-PUB-131202-1; (disrupted) AB + MO1-pcsk7 + MO4-tp53 ZDB-PUB-131202-1; 1 more
- tectb (tectorin beta): (disrupted) WT + MO2-tectb + MO3-tectb ZDB-PUB-110811-36; (disrupted) WT + MO1-tectb ZDB-PUB-110811-36; (disrupted) WT + MO1-tectb + MO3-tp53 ZDB-PUB-110811-36
- tekt1 (tektin 1): (decreased process quality) WT + MO1-tekt1 ZDB-PUB-171110-3
- vangl2 (VANGL planar cell polarity protein 2): (disrupted) vangl2<m209/m209> ZDB-PUB-100726-9

Further genes annotated to more specific terms (19):
- cep290 (centrosomal protein 290)
- bbs2 (Bardet-Biedl syndrome 2)
- eftud2 (elongation factor Tu GTP binding domain containing 2)
- lypd6b (LY6/PLAUR domain containing 6B)
- mir18a (microRNA 18a)
- bbs9 (Bardet-Biedl syndrome 9)
- usp45 (ubiquitin specific peptidase 45)
- eif3f (eukaryotic translation initiation factor 3, subunit F)
- cdh11 (cadherin 11, type 2, OB-cadherin (osteoblast))
- dcdc2b (doublecortin domain containing 2B)
- gnptab (N-acetylglucosamine-1-phosphate transferase subunits alpha and beta)
- atp6v1b2a (ATPase H+ transporting V1 subunit B2a)
- coch (coagulation factor C homolog, cochlin (Limulus polyphemus))
- mysm1 (Myb-like, SWIRM and MPN domains 1)
- pks1 (polyketide synthase 1)
- sbno2a (strawberry notch homolog 2a)
- sbno1 (strawberry notch homolog 1 (Drosophila))
- usp7 (ubiquitin specific peptidase 7 (herpes virus-associated))
- uchl5 (ubiquitin carboxyl-terminal hydrolase L5)
